DMRTA1 (DMRT like family A1)
Homo sapiens, ChEA3 tissue library, fibroblast

Content: genes co-expressed with the factor in samples of this tissue

Co-expressed genes (300):
SLC22A7 CLEC6A DPPA5 SLC6A10P DPEP3 AC060834.2 TGM6 NLRP4 PRAMEF33 AC008694.3 FIGNL2 TNRC18P3 PLEKHG7 VN1R87P RS1 DUSP8P2 GPR45 RP5-837O21.2 GSTA10P PROP1 RP11-1223D19.5 OR52E3P MTND4P20 RP11-290L1.6 REXO1L8P
RP1-142F18.2 LLNLF-136C3.1 OR4G11P AC019178.3 ACTR3BP6 SPATA31D1 RP11-159K7.1 GAPDHP52 ENPP7 SLC25A6P1 IL13 LHFPL3 R3HDM2P2 RP11-191L9.5 THAP12P6 KLK12 GATM DUX4L9 GARIN1B PNCK RFX6 SPTSSB TMEM252 POU4F2 TRAF6P1
FGFBP2 CCDC179 RP11-417L14.1 WDR87 RP11-333A23.2 MED15P6 ARHGAP4 SACK1B MEIOSIN U40455.1 C1orf87 OR7E37P FAM197Y8 HAO2 PAH GIMAP4 UCP3 RIMS3 SLC16A11 DLX5 NF1P7 BSN CYYR1 SNX18P12 DUSP8P1
DUX4 PURG NR1H4 CLEC12B PRKCB ATP13A4 TUBAL3 CDC42BPG NRG2 PROCA1 GABRA1 PPP1R9A PHF21B FOXI2 CCDC141 SUCLG2P4 PCYT1B RP11-885B4.2 SH2D7 KAAG1 SACK1H CYP1D1P JPH3 MTCYBP6 ANKRD20A9P
VSIG8 UPP2 BRSK2 HS3ST4 RP5-1187M17.10 ACVR2B AC026369.1 TMCO5B RBM47 KRTAP4-16 RPL23AP35 SEMG1 RP11-15K19.2 SINHCAF PCDH8P1 RBBP8P1 ADCYAP1R1 RP11-350E12.5 JADE1 SPDYE7P AFF2 PKHD1L1 PRODH2 CECR2 ZNF48
LRFN1 SALL4 RAB11FIP4 PALD1 CXADR FGF19 L1TD1 CAMKV XXBAC-BPG170G13.31 IGKV1OR2-1 RP11-752P2.1 ARHGAP30 PTPRO IGF2BP1 EXOC3L4 LMOD2 JARID2 PRM1 TRDN CCDC88C USP44 KDF1 LIN28A MYCN PHACTR3
ITPRID1 CRIPTO FZD10 MYO16 SEZ6L GRIP1 FAM169A SEMA6A BEND4 AC112198.1 CRIP3 VASH2 RIT2 TRIM71 SLC12A1 GRID2 PPP1R16B NUDT10 NOXRED1 EPHA6 JAKMIP2 IQGAP2 GCNT2 CBLC VWDE
STK26 UNC13A KCNG3 CD24 ICA1 F11R PIM2 WNK3 RP11-403P17.5 SNRPN MAT1A KLLN ADAMTS18 IFNL3P1 LIN28B GABRA3 CD164L2 MAPK4 SEPHS1 TERF1 ZIC2 SCG3 INS-IGF2 AASS SORL1
ANKRD34A DGAT2 KLHL25 USH2A P2RY1 MAL2 RP4-791K14.2 ATP8A2 PTPN6 UCN3 ESRP1 TUBB2B HMGB3 ANKRD34B TET1 ZNF204P GAD2 TC2N GLDC AQP4 ENTREP1 SALL2 PRKCQ FHIP1A CCM2L
AP1M2 ABC7-42418200C9.1 N4BP3 STAR NMNAT2 DNMT3B BX004987.1 CGNL1 CCND2 BNIP3P9 ESRP2 PCDHA11 TMEM125 RP13-608F4.5 JPH1 NKD2 NTNG2 KLRK1 LDLRAD4 DLX3 CDH8 CSPG5 MAP7 CTD-2537I9.19 SHISA9
SOSTDC1 GALNT8 UCMA HRH3 TUNAR FHDC1 SETP22 KDM3B GDF7 OTOA SENP2 RP1-296G17.3 COBL TTC9 FASLG MTMR8 AIF1L CBX2 RP11-83M16.4 CRMP1 TCF15 TCP11X1 FZD3 ADGRV1 TRIM24
SYT6 ABHD12B CALB1 C2CD4D RP11-255H23.2 GABRB3 NAA11 ANKRD18CP MDGA2 PAIP2B RLIMP2 PHC1 DENND1C EPB41L4B PPP1R1A GABRA5 ZNF525 KLKB1 NKX1-2 AQR SLC2A14 CARD11 EPCAM CORO2A RP11-554D14.2
